Organism: Homo sapiens
Source: Rat Genome Database disease ontology annotations
Evidence codes: EXP inferred from experiment; ISO sequence orthology

Genes annotated directly (2):
- GJA1 (gap junction protein alpha 1): ISO PMID:27899284
- HOXA3 (homeobox A3): EXP from CTD PMID:1673020

Further genes annotated to more specific terms (38):
- ABCA3 (ATP binding cassette subfamily A member 3)
- ADAMTS3 (ADAM metallopeptidase with thrombospondin type 1 motif 3)
- ALDH1A2 (aldehyde dehydrogenase 1 family member A2)
- ARVCF (ARVCF delta catenin family member)
- CCBE1 (collagen and calcium binding EGF domains 1)
- CHRD (chordin)
- COMT (catechol-O-methyltransferase)
- CRKL (CRK like proto-oncogene, adaptor protein)
- DGCR (DiGeorge syndrome chromosome region)
- DGCR2 (DiGeorge syndrome critical region gene 2)
- DGCR6 (DiGeorge syndrome critical region gene 6)
- DGCR8 (DGCR8 microprocessor complex subunit)
- DICER1 (dicer 1, ribonuclease III)
- DOCK1 (dedicator of cytokinesis 1)
- DVL1 (dishevelled segment polarity protein 1)
- DVL1P1 (dishevelled segment polarity protein 1 pseudogene 1)
- EDNRA (endothelin receptor type A)
- ESS2 (ess-2 spliceosome associated protein)
- FAT4 (FAT atypical cadherin 4)
- FGF8 (fibroblast growth factor 8)
- FOXN1 (forkhead box N1)
- HNF1A (HNF1 homeobox A)
- KAT6A (lysine acetyltransferase 6A)
- LOC130066983
- LOC130066992
- MAPK1 (mitogen-activated protein kinase 1)
- NDST1 (N-deacetylase and N-sulfotransferase 1)
- PLXND1 (plexin D1)
- PRICKLE1 (prickle planar cell polarity protein 1)
- SIX1 (SIX homeobox 1)
- TBX1 (T-box transcription factor 1)
- TERT (telomerase reverse transcriptase)
- TGFBR2 (transforming growth factor beta receptor 2)
- TP53 (tumor protein p53)
- TRAPPC10 (trafficking protein particle complex subunit 10)
- UFD1 (ubiquitin recognition factor in ER associated degradation 1)
- VEGFA (vascular endothelial growth factor A)
- ZNF366 (zinc finger protein 366)

Disease: Lymphatic Abnormalities
Congenital or acquired structural abnormalities of the lymphatic system (LYMPHOID TISSUE) including the lymph vessels.
Identifier: DOID:9002213
Synonyms: Lymphatic Abnormality
Parent terms: is a lymphatic system disease; is a Congenital Abnormalities
Child terms with annotated genes: 22q11 Deletion Syndrome (36); Intestinal Lymphangiectasis (3)
